Schizophyllum commune: curated Gene Ontology annotations
Source: UniProt-GOA
Evidence codes: EXP inferred from experiment; IDA direct assay; ISS sequence or structural similarity

dephosphorylation (biological process, GO:0016311)
- B3EWC6 (Acid phosphatase): involved in, IDA PMID:23322529

ATP hydrolysis activity (molecular function, GO:0016887)
- ACT1 (Actin-1): enables, ISS
- ACT2 (Actin-2): enables, ISS

GTPase activity (molecular function, GO:0003924)
- TUB-1A (Tubulin alpha-1A chain): enables, ISS
- TUB-1B (Tubulin alpha-1B chain): enables, ISS

acid phosphatase activity (molecular function, GO:0003993)
- B3EWC6: enables, IDA PMID:23322529

adenosine kinase activity (molecular function, GO:0004001)
- ADK (Adenosine kinase): enables, ISS

cytochrome-c oxidase activity (molecular function, GO:0004129)
- COIII (Cytochrome c oxidase subunit 3): enables, ISS

extracellular region (cellular component, GO:0005576)
- SC1 (Class I hydrophobin SC1): located in, ISS
- SC4 (Class I hydrophobin SC4): located in, ISS
- SC3 (Class I hydrophobin SC3): located in, EXP PMID:9335596; located in, EXP PMID:12324614; located in, EXP PMID:1770359
- SC6 (Class I hydrophobin SC6): located in, ISS

mitochondrial inner membrane (cellular component, GO:0005743)
- COIII: located in, ISS
- cob (Cytochrome b): located in, ISS
